# transcription elongation by RNA polymerase I

Organism: Gallus gallus
Source: Gene Ontology annotations
Aspect: biological process
Evidence codes: IBA biological aspect of ancestor; IEA electronic annotation

The extension of an RNA molecule after transcription initiation and promoter clearance at an RNA polymerase I specific promoter by the addition of ribonucleotides catalyzed by RNA polymerase I.

Genes annotated directly: involved in, IBA; IEA (5):
- POLR1E (RNA polymerase I subunit E)
- TWISTNB (TWIST neighbor)
- POLR1B (polymerase (RNA) I polypeptide B, 128kDa)
- POLR2E (RNA polymerase II subunit E)
- POLR1D (RNA polymerase I subunit D)

Genes annotated directly: involved in, IEA (4):
- POLR1A (RNA polymerase I subunit A)
- POLR1C (RNA polymerase I subunit C)
- POLR2F (RNA polymerase II subunit F)
- POLR2L (RNA polymerase II subunit L)

Identifier: GO:0006362
Synonyms: RNA elongation from Pol I promoter; transcription elongation from RNA polymerase I promoter
Parent terms: is a DNA-templated transcription elongation; part of transcription by RNA polymerase I
